Phenotype: abolished protein localization to site of mechanical stress
Species: Schizosaccharomyces pombe
Database: PomBase single-locus phenotype annotations
Description: A cell phenotype in which a protein does not localize to, and is therefore absent from, a site of mechanical stress on the cell surface where it is normally found.
Identifier: FYPO:0008004
Parent terms: is a abolished protein localization

Genes whose perturbation gives this phenotype (1):
- wsc1 (transmembrane receptor Wsc1): wsc1deltaSTR (partial_amino_acid_deletion, Not assayed or wild type, microscopy) PMID:34666001; wsc1deltaWSC (partial_amino_acid_deletion, Not assayed or wild type, microscopy) PMID:34666001; wsc1deltaSTRdeltaWSC (partial_amino_acid_deletion, Not assayed or wild type, microscopy) PMID:34666001
